Organism: Caenorhabditis elegans
Source: WormBase phenotype annotations

Genes whose perturbation gives this phenotype (1):
- unc-23 (BAG domain-containing protein): (allele) WBPaper00000031; (RNAi) WBPaper00041730

Phenotype: head muscle dystrophy
Progressive degeneration of the head muscle.
Identifier: WBPhenotype:0000549
Parent terms: is a muscle dystrophy; is a head muscle behavior variant
